Structure: otic vesicle protrusion
Species: Danio rerio
Database: Alliance of Genome Resources curated wild-type expression
Description: Portion of tissue within the otic vesicle that consists of a thin layer of otic epithelium covering a finger-shaped core of acellular matrix.
Identifier: ZFA:0001715
Parent terms: is a anatomical entity; is a portion of tissue; part of otic vesicle
Child terms with annotated genes: otic vesicle lateral protrusion (1); otic vesicle posterior protrusion (1); otic vesicle anterior protrusion (1); otic vesicle ventral protrusion (2)
Aspect: zebrafish anatomy

Genes expressed here (8):
- adgrg6 (adhesion G protein-coupled receptor G6): (Larval:Protruding-mouth, RNA in situ) PMID:24067352; (Hatching:Long-pec, RNA in situ) PMID:24067352; 1 more
- cog4 (component of oligomeric golgi complex 4): (Hatching:Long-pec, RNA in situ) PMID:30287385
- hapln3 (hyaluronan and proteoglycan link protein 3): (Larval:Protruding-mouth, RNA in situ) PMID:24067352
- jag1b (jagged canonical Notch ligand 1b): (Hatching:Pec-fin, RNA in situ) PMID:23052906
- lmx1ba (LIM homeobox transcription factor 1, beta a): (Larval:Protruding-mouth, RNA in situ) PMID:39651757; (Hatching:Long-pec, RNA in situ) PMID:39651757; 1 more
- lmx1bb (LIM homeobox transcription factor 1, beta b): (Hatching:Pec-fin, RNA in situ) PMID:23052906
- msx3 (muscle segment homeobox 3): (Hatching:Pec-fin, RNA in situ) PMID:9007247
- vcanb (versican b): (Hatching:Long-pec, RNA in situ) PMID:36092694

Further genes annotated to more specific terms (1):
vcana
